GO term: chloride channel activity
Species: Xenopus laevis
Database: Gene Ontology annotations
Description: Enables the energy-independent facilitated diffusion of a chloride ion through a transmembrane aqueous pore or channel.
Identifier: GO:0005254
Parent terms: is a monoatomic anion channel activity; is a chloride transmembrane transporter activity
Child terms with annotated genes: intracellularly calcium-gated chloride channel activity (6); voltage-gated chloride channel activity (2); intracellularly ATP-gated chloride channel activity (3); extracellularly glycine-gated chloride channel activity (6); GABA-gated chloride ion channel activity (1); pH-gated chloride channel activity (1); volume-sensitive chloride channel activity (4)
Aspect: molecular function
Evidence codes: IEA electronic annotation; ISS sequence or structural similarity

Genes annotated directly (2):
- cftr.L (cystic fibrosis transmembrane conductance regulator L homeolog): enables, IEA; ISS
- slc17a7.S (solute carrier family 17 (vesicular glutamate transporter), member 7 S homeolog): enables, ISS

Genes annotated directly: enables, IEA (19):
gabrb1.L clcn6.L ttyh3.S gabrb2.L best3.L best1.L abcc4.L ttyh3.L clcn7.L best2.L clcn3.L cftr.S best2.S best4.L ttyh1.L ttyh1.S gabrb3.S clcn5.L clcn3.S

Further genes annotated to more specific terms (15):
clca1.2.L, clca1.3.L, clca1.L, clca3p.L, clca3p.S, clca4.L, glra2.L, glra2.S, glra3.L, glra3.S, glrb.L, glrb.S, pacc1.L, ttyh2.S, XB5799637.L
